Disease: autosomal recessive dyskeratosis congenita 3
Species: Saccharomyces cerevisiae S288C
Database: Alliance of Genome Resources disease annotations
Description: A dyskeratosis congenita that has material basis in an autosomal recessive mutation of the WRAP53 gene on chromosome 17p13.1.
Identifier: DOID:0070019
Synonyms: DKCB3; WRAP53-RELATED CONDITION
Parent terms: is a Autosomal Recessive Dyskeratosis Congenita
Evidence codes: IEA electronic annotation

Associated genes (1):
- SWT21 (Swt21p): implicated via orthology, IEA based on WRAP53 (Hsa)
